Relations of Homo sapiens SLC26A2 in MSigDB transcription factor motif sets, through Pathway Commons

SLC26A2 has its expression controlled by FOXO1; FOXO4; MAX; MYC; SP1.